# Inflammatory disorder

Organism: Homo sapiens
Source: DisGeNET, all sources
Class: Disease or Syndrome

Score 0.1 to 0.3 (9):
- CRP (C-reactive protein)
- HLA-B (major histocompatibility complex, class I, B)
- IL1A (interleukin 1 alpha)
- IL1B (interleukin 1 beta)
- IL6 (interleukin 6)
- IL10 (interleukin 10)
- TNF (tumor necrosis factor)
- NOD2 (nucleotide binding oligomerization domain containing 2)
- NLRP3 (NLR family pyrin domain containing 3)

Score below 0.1, mostly text-mined (382):
IL17A, MEFV, NR3C1, IL1RN, PTPN6, B2M, CXCL8, NR0B2, ATF7IP, COPD, AQP4, HMGB1, IL18, MAP3K7, TLR4, VEGFA, RIPK1, RIPK2, TREX1, IL37, FOXP3, CASP1, CD40, MAPK14, CTLA4,
IL2, IL13, CCL2, THBS1, TLR2, TLR3, NR2C2, CXCR4, RIPK3, SAMHD1, ATG16L1, IL33, ACTB, ADRB2, AGER, ABCD1, BSG, CAMP, CFTR, CHI3L1, MAP3K8, CRK, CSF2, PTK2B, HMOX1,
HP, IFNG, IGF1, IL9, MBL2, MAP3K5, MPO, MUC1, MYLK, NAIP, NFE2L2, NFKB1, PIK3CD, MAPK1, S100A12, SETMAR, STAT3, TGFB1, TNFRSF1A, XDH, ZFP36, AIMP2, SEMA7A, PSTPIP2, XPR1,
GRAP2, AHSA1, POSTN, HPSE, ANGPTL2, RNF19A, POLDIP2, IL22, ERAP1, IL17D, TET2, MYDGF, SHARPIN, LRRK2, IL27, RTL1, ACHE, ADAR, AGRP, AHR, AKT1, ALB, ABCD2, AMD1, AMD1P2,
ANGPT1, XIAP, KLK3, AREG, ATOX1, BCL3, BGLAP, BGN, CEACAM1, BHMT, CD5L, MS4A1, CD86, ENTPD1, CD40LG, CD69, CDK9, CCR5, LTB4R, CNR2, CSF1, CSF1R, CSF3, CSF3R, CYBB,
CYP19A1, DECR1, DNMT1, DNMT3B, ATN1, ECM1, EGFR, ELANE, ELN, CTTN, EPAS1, ESR1, F2R, FCGR1A, FOXO3, FLI1, FLII, FOLR2, NR5A2, GABPA, GAP43, GATA3, GBA1, GEM, GLRX,
CCR10, GPR15, FFAR2, GRN, GRP, GTS, HCRT, HDAC1, HDC, HGF, HIF1A, HLA-A, HLA-C, HLA-DRB1, NR4A1, HSP90AA1, ICAM1, IFNB1, IFRD1, IGHE, IKBKB, IL2RA, IL4, IL5, IL6ST,
IL11, CXCL10, ISG20, ITGA5, ITGAV, KIR3DL1, KLK1, KLRB1, LCN2, LEP, LRCH4, LTBR, MAOB, MBP, MCL1, CD46, CIITA, CXCL9, MIP, MMP1, MT-CYB, MTHFR, MYD88, NOS3, NOTCH1,
OPRL1, P2RX5, PEBP1, PRKN, PDE4A, PDE4D, PIK3CA, PIK3CB, PIK3CG, PLG, PLXNA2, PPARG, PPIA, PRELP, PROC, PROP1, PRTN3, PSMB8, PSMB9, PSMB10, PTGS2, PTPN2, PTX3, MOK, RHD,
RORA, S100A8, S100A11, SAA1, CCL20, CCL22, CCL23, CXCL12, SELE, SELP, SEMA3F, SGK1, SLC2A1, SLC2A3, SPINK1, SPP1, STK11, ABCC8, SYK, PRDX2, TGFBR2, TGM2, THAS, TM7SF2, TNFAIP3,
TRAF6, TSHR, UQCRFS1, UVRAG, VCAM1, VDR, VIM, VWF, XBP1, XPC, CNBP, MANF, USP7, PLA2G7, STK24, GPR65, HYAL2, MBTPS1, TNFSF10, RAB11A, TNFRSF6B, TNFRSF18, TNFRSF11A, HDAC3, ARHGEF7,
SPHK1, ARTN, MAP3K6, CLDN1, IL32, MAPKAPK2, ADIPOQ, NTN1, GSTO1, PTGES, CARTPT, TRAF4, LPIN2, SDC3, KNTC1, KEAP1, NR1H4, ARPC1B, ACTR2, NOD1, PRMT5, PROCR, RBCK1, CCR9, CCL27,
ARID5A, RALBP1, POP1, PHB2, RAB11FIP2, PDZD2, KDM6B, MPRIP, GANAB, ARC, NCSTN, PIK3R5, SMUG1, IL36RN, ACAD8, FOXP1, C5AR2, CD274, IL19, MBL3P, ASCC1, GP6, BFAR, ZMYND10, ACKR4,
IL23A, HDAC7, MSRB1, ADA2, TREM2, TREM1, RETREG1, KRT20, RHOF, USP47, BLOC1S4, BTNL2, METTL3, MUC13, RETN, SPHK2, ANO2, AICDA, HAMP, NLRC4, IL21, BACH2, ARHGEF28, CLEC7A, DUSP26,
MUL1, TIPE2, STEAP4, ZC3H12A, ITCH, ABCC11, TSLP, CHRFAM7A, MTG1, IL22RA2, TAGAP, PLD4, AP1S3, HT, CACUL1, LACC1, IL23R, CBLL2, IDO2, PCSK9, STING1, IRGM, MIR132, MIR145, MIR146A,
MIR200B, MIR21, MIR29A, CASP12, MICA, PSC, H3P40

UMLS: C1290884
